multiple myeloma
Homo sapiens, Harmonizome dataset GAD Gene-Disease Associations

A bone marrow-based plasma cell neoplasm characterized by a serum monoclonal protein and skeletal destruction with osteolytic lesions, pathological fractures, bone pain, hypercalcemia, and anemia. Clinical variants include non-secretory myeloma, smoldering myeloma, indolent myeloma, and plasma cell leukemia. (WHO, 2001). A myeloma that is located_in the plasma cells in bone marrow.|A malignancy of mature PLASMA CELLS engaging in monoclonal immunoglobulin production. It is characterized by hyperglobulinemia, excess Bence-Jones proteins (free monoclonal IMMUNOGLOBULIN LIGHT CHAINS) in the urine, skeletal destruction, bone pain, and fractures. Other features include ANEMIA; HYPERCALCEMIA; and RENAL INSUFFICIENCY. (Experimental Factor Ontology, EFO_0001378)

Set type: disease
Association: gene-disease associations curated from genetic association studies
Measurement: genetic association by data aggregation from genome-wide association and other genetic association studies

Genes (140):
- ABCB1 (ATP binding cassette subfamily B member 1)
- AHR (aryl hydrocarbon receptor)
- CASP10 (caspase 10)
- CASP3 (caspase 3)
- CASP8 (caspase 8)
- CASP9 (caspase 9)
- CD27 (CD27 molecule)
- CD28 (CD28 molecule)
- CD4 (CD4 molecule)
- CD40 (CD40 molecule)
- CD5 (CD5 molecule)
- CD70 (CD70 molecule)
- CD79B (CD79b molecule)
- CD81 (CD81 molecule)
- CDKN2C (cyclin dependent kinase inhibitor 2C)
- CFLAR (CASP8 and FADD like apoptosis regulator)
- CHUK (component of inhibitor of nuclear factor kappa B kinase complex)
- COL18A1 (collagen type XVIII alpha 1 chain)
- CTLA4 (cytotoxic T-lymphocyte associated protein 4)
- CXCL8 (C-X-C motif chemokine ligand 8)
- CXCR2 (C-X-C motif chemokine receptor 2)
- CYP1A1 (cytochrome P450 family 1 subfamily A member 1)
- CYP1B1 (cytochrome P450 family 1 subfamily B member 1)
- CYP2C19 (cytochrome P450 family 2 subfamily C member 19)
- CYP2C9 (cytochrome P450 family 2 subfamily C member 9)
- DNAH11 (dynein axonemal heavy chain 11)
- DTNB (dystrobrevin beta)
- EPHX1 (epoxide hydrolase 1)
- FADD (Fas associated via death domain)
- FAS (Fas cell surface death receptor)
- FASLG (Fas ligand)
- FCGR2A (Fc gamma receptor IIa)
- FGFR3 (fibroblast growth factor receptor 3)
- GSTM1 (glutathione S-transferase mu 1)
- GSTP1 (glutathione S-transferase pi 1)
- GSTT1 (glutathione S-transferase theta 1)
- HLA-DRB1 (major histocompatibility complex, class II, DR beta 1)
- ICAM1 (intercellular adhesion molecule 1)
- ICAM4 (intercellular adhesion molecule 4 (Landsteiner-Wiener blood group))
- ICAM5 (intercellular adhesion molecule 5)
- IGF1 (insulin like growth factor 1)
- IGF1R (insulin like growth factor 1 receptor)
- IGFBP1 (insulin like growth factor binding protein 1)
- IGFBP2 (insulin like growth factor binding protein 2)
- IGFBP3 (insulin like growth factor binding protein 3)
- IKBKB (inhibitor of nuclear factor kappa B kinase subunit beta)
- IL10 (interleukin 10)
- IL10RA (interleukin 10 receptor subunit alpha)
- IL10RB (interleukin 10 receptor subunit beta)
- IL12A (interleukin 12A)
- IL12B (interleukin 12B)
- IL12RB1 (interleukin 12 receptor subunit beta 1)
- IL12RB2 (interleukin 12 receptor subunit beta 2)
- IL13 (interleukin 13)
- IL15 (interleukin 15)
- IL18 (interleukin 18)
- IL19 (interleukin 19)
- IL1A (interleukin 1 alpha)
- IL1B (interleukin 1 beta)
- IL1R1 (interleukin 1 receptor type 1)
- IL1R2 (interleukin 1 receptor type 2)
- IL1RN (interleukin 1 receptor antagonist)
- IL2 (interleukin 2)
- IL4 (interleukin 4)
- IL4R (interleukin 4 receptor)
- IL5 (interleukin 5)
- IL6 (interleukin 6)
- IL6R (interleukin 6 receptor)
- IL6ST (interleukin 6 cytokine family signal transducer)
- IL9 (interleukin 9)
- IRF4 (interferon regulatory factor 4)
- IRS1 (insulin receptor substrate 1)
- IRS2 (insulin receptor substrate 2)
- JAK3 (Janus kinase 3)
- LIG4 (DNA ligase 4)
- LTA (lymphotoxin alpha)
- LTBR (lymphotoxin beta receptor)
- MTHFR (methylenetetrahydrofolate reductase)
- MTR (5-methyltetrahydrofolate-homocysteine methyltransferase)
- MTRR (5-methyltetrahydrofolate-homocysteine methyltransferase reductase)
- NAT1 (N-acetyltransferase 1)
- NAT2 (N-acetyltransferase 2)
- NFKB1 (nuclear factor kappa B subunit 1)
- NFKB2 (nuclear factor kappa B subunit 2)
- NFKBIA (NFKB inhibitor alpha)
- NFKBIE (NFKB inhibitor epsilon)
- NFRKB (nuclear factor related to kappaB binding protein)
- NQO1 (NAD(P)H quinone dehydrogenase 1)
- P2RX7 (purinergic receptor P2X 7)
- POLR1G (RNA polymerase I subunit G)
- PON1 (paraoxonase 1)
- PPARG (peroxisome proliferator activated receptor gamma)
- PPP1R13L (protein phosphatase 1 regulatory subunit 13 like)
- PTGS2 (prostaglandin-endoperoxide synthase 2)
- RAG1 (recombination activating 1)
- RAG2 (recombination activating 2)
- REL (REL proto-oncogene, NF-kB subunit)
- RELA (RELA proto-oncogene, NF-kB subunit)
- RELB (RELB proto-oncogene, NF-kB subunit)
- RPS19 (ribosomal protein S19)
- TANK (TRAF family member associated NFKB activator)
- TLR1 (toll like receptor 1)
- TLR10 (toll like receptor 10)
- TLR2 (toll like receptor 2)
- TLR4 (toll like receptor 4)
- TLR6 (toll like receptor 6)
- TNF (tumor necrosis factor)
- TNFRSF10A (TNF receptor superfamily member 10a)
- TNFRSF10B (TNF receptor superfamily member 10b)
- TNFRSF10C (TNF receptor superfamily member 10c)
- TNFRSF10D (TNF receptor superfamily member 10d)
- TNFRSF12A (TNF receptor superfamily member 12A)
- TNFRSF13B (TNF receptor superfamily member 13B)
- TNFRSF13C (TNF receptor superfamily member 13C)
- TNFRSF14 (TNF receptor superfamily member 14)
- TNFRSF17 (TNF receptor superfamily member 17)
- TNFRSF1A (TNF receptor superfamily member 1A)
- TNFRSF1B (TNF receptor superfamily member 1B)
- TNFRSF25 (TNF receptor superfamily member 25)
- TNFRSF8 (TNF receptor superfamily member 8)
- TNFRSF9 (TNF receptor superfamily member 9)
- TNFSF10 (TNF superfamily member 10)
- TNFSF13B (TNF superfamily member 13b)
- TNFSF14 (TNF superfamily member 14)
- TNFSF18 (TNF superfamily member 18)
- TNFSF4 (TNF superfamily member 4)
- TNFSF8 (TNF superfamily member 8)
- TNFSF9 (TNF superfamily member 9)
- TP53 (tumor protein p53)
- TRADD (TNFRSF1A associated via death domain)
- TRAF2 (TNF receptor associated factor 2)
- TRAF5 (TNF receptor associated factor 5)
- TRAF6 (TNF receptor associated factor 6)
- TYMS (thymidylate synthetase)
- ULK4 (unc-51 like kinase 4)
- VCAM1 (vascular cell adhesion molecule 1)
- VEGFA (vascular endothelial growth factor A)
- XRCC3 (X-ray repair cross complementing 3)
- XRCC4 (X-ray repair cross complementing 4)
- XRCC5 (X-ray repair cross complementing 5)
